GO term: protein sulfhydration
Species: Mus musculus
Database: Gene Ontology annotations
Description: The modification of a protein amino acid by the addition of sulfur.
Identifier: GO:0044524
Parent terms: is a protein modification process
Aspect: biological process
Evidence codes: IMP mutant phenotype; ISO sequence orthology

Genes annotated directly (1):
- Cth (cystathionine gamma lyase): involved in, IMP PMID:19903941; ISO
